Human papillomavirus type 68a E2 protein
Homo sapiens, Enrichr library Virus-Host PPI P-HIPSTer 2020

Set type: human proteins that interact, or are predicted to interact, with a virus or viral protein
Resource: http://phipster.org/

Genes (93):
APP, ARHGEF11, ARHGEF4, ATM, B2M, BAG3, BOLL, BRCA1, BRD4, CD8A, CDK2, CELF4, CELF5, CSNK2A1, DAAM1, DIAPH1, DIDO1, DOT1L, DTX3, DYNLL1, EEF1G, EEF2, EGFR, EIF3G, ELAVL1,
ENAH, EP300, ESR1, EVL, EZR, FASLG, FBXO11, FMNL1, FN1, GRB2, HNRNPA0, HNRNPA3, HNRNPDL, HNRNPR, HSP90AA1, HSPA5, LARP7, LILRB2, LRRK2, MEX3C, MSN, NOL8, NPM1, NUCLEOLIN, PABPC1,
PCNA, PDE4D, PFAS, PTBP1, PTBP2, PTBP3, RB1, RBL1, RBL2, RBM25, RBM8A, RBMXL3, RPL24, RPS20, SBDS, SFN, SP1, SRC, SREK1, SRPK2, SRSF1, SRSF9, STAT1, STAT3, SUMO2,
SUPT5H, SYNCRIP, SYVN1, TIAL1, TP53, TRAF6, TRIM28, U2AF2, VARS1, VCAM1, WASF1, YWHAB, YWHAE, YWHAG, YWHAH, YWHAQ, YWHAZ, YY1
